ZHX1 (zinc fingers and homeoboxes 1)
Homo sapiens, ChEA3 tissue library, endocrine glands

Content: genes co-expressed with the factor in samples of this tissue

Co-expressed genes (300):
WAPL, SP3, SYNCRIP, DDX31, ATE1, BCLAF1, TPR, DHX9, ZNF782, COPA, PALS1, PKN2, XRCC5, FNDC3A, WAC, FBXL3, MARCHF7, AHCTF1, CCDC186, PPP6R3, SCAF8, PPP4R3A, SEC23IP, SHLD2, ANKRD27,
MATR3, IPO9, POLA1, RIF1, SLK, RAB3GAP2, GTF3C4, DYNC1H1, CNOT1, USP44, RBFOX2, CEP70, CRK, PREPL, ZNF510, DHX15, SMC3, TMEFF1, TASOR2, SFPQ, SHOC2, TCF20, PUM2, DEK, ASCC3,
RYK, PIK3R4, AZIN1, DIS3, NUCKS1, H2AZ2, XPO1, IPO11, PRKCI, FASTKD2, TRIP12, CREBBP, PAPOLA, USP1, SETX, FAM120A, HNRNPK, ATXN1L, DLG1, IARS1, PTPRJ, TASP1, RELCH, PRKDC, ZC3H14,
CHD8, ATF6, XPO4, TMEM123, CDC27, NCBP1, NUP133, ARL5A, ZBTB26, MTMR1, NFYA, BDP1, IPO5, FZD6, ALDH18A1, SYNJ1, NONOP2, EDARADD, DDX20, VEZT, TOPBP1, ANKRD17, FHIP2A, ZNF148, ABCA12,
MTDH, PRRC2C, EIF4G2, RABGAP1, LPGAT1, PCM1, STOX1, RBAK, NSD2, SLTM, HECTD2, HEATR1, TP53BP1, FAM53A, TMEM183A, GOLGA4, DIDO1, RAD21, DNAJC13, ARFGEF1, NBN, TNKS, ATF2, PRMT3, RANBP2,
TBL1XR1, ASH1L, PHF20L1, TGFBRAP1, HNRNPLL, CEP350, XPO6, TNKS2, NECTIN3, GEMIN5, UBXN2B, SLC4A4, VPS13B, UHMK1, PDIK1L, TMEM64, CTD-3092A11.3, FAR1, UBR3, DENND4C, USP32, DDX18, POGK, ATP8B1, QSER1,
EFR3A, UTP14C, UBE3A, PTPN13, SON, HNRNPU, CAMSAP2, USP7, ZMYM4, CLTC, CAPN7, KTN1, ZDHHC2, WDFY3, KPNA3, PPP4R1, ZNF214, PRDM10, RBM26, TLK2, SLC68A2P, GBF1, GPBP1L1, TSTD2, CPNE3,
LIN54, ZZZ3, ZNF678, ZDHHC20, DZIP1L, PIK3C2A, ERCC6, CBX5, NPM1, GFPT1, YEATS2, USP25, WWC2, PARD3, VPS35, TOMM70, CHIC1, FAM81A, VEZF1, RAF1, CDC73, NRAS, SPART, POLR2B, PI4K2B,
TAF5L, LRPPRC, PDCD6IP, B3GALT5, FAM199X, SET, PSMD5, AFTPH, TRIP11, RAD23B, DNAJC3, LARP4B, MSH2, ZFR, MTFR1, HECTD1, KDM4C, AGFG1, ZC3H7A, CH17-296N19.1, PTK2, ASAP1, CTAGE4, LUC7L2, KMT2C,
DESI2, DMXL1, MAPK8, ERC1, TMEM248, SF3B1, LRGUK, ATP11B, ZKSCAN8, FKTN, AFG3L2, IQGAP1, TOGARAM1, LARP1B, ADAR, TMPPE, TUB, ZNF132, SMARCA5, CWC22, DHX8, MTR, ZFYVE9, REST, TET2,
CUL4A, XRN2, NOLC1, GPAT3, SACK1B, DYRK1A, TAB2, CIP2A, ARHGEF34P, MCMBP, KDM3B, TAS2R6P, ERBIN, NCAPD2, MFHAS1, RABGEF1, XXBAC-B562F10.11, RP11-12J10.3, AC009237.11, EIF3A, RP11-686D22.7, BLZF1, RMP64, FAT4, ITSN2,
PRPF40A, SPCS3, QSOX2, DYNC1LI2, FER, SUPT16H, PRPS1P2, CYB5D1, GTF3C1, ZNF436, DHX36, NUP98, DPY19L2P1, NUP50, TPP2, JPT2, SENP1, PFKFB2, SRSF1, RP11-177C12.1, TRAPPC10, SEC24B, FOXF2, MTNAP1, FUBP1
